# PHKG1 (phosphorylase kinase catalytic subunit gamma 1)

Organism: Homo sapiens
Source: KEA3, ARCHS4.coexp library
Content: genes co-expressed with the kinase across public RNA-seq samples

Co-expressed genes (300):
AAMDC, ABLIM2, ABRA, ACHE, ACTA1, ACTN2, ACTN3, ACYP2, ADPRHL1, ADSS1, AGBL1, AGL, AK1, AKAIN1, ALPK3, AMPD1, ANKRD19P, ANKRD2, ANKRD23, ANKRD39, ANKRD40, APOBEC2, ART1, ART3, ASB10,
ASB11, ASB15, ASB16, ASB2, ASB5, ATAD3C, ATP1B4, ATP2A1, BIN1, BOLA2, CA3, CACNA1S, CACNG1, CACNG6, CALML6, CAND2, CAPN3, CASQ1, CAV3, CAVIN4, CFL2, CHGB, CHRNB1, CHURC1-FNTB, CIMIP2A,
CKM, CKMT2, CLCN1, CLIC5, CMYA5, COQ10A, COQ8A, CORO6, COX17, COX6A2, COX7A1, COX7B, CPE, CPNE8, CSRP3, CYSTM1, DAPK2, DCAF6, DDIT4L, DDTL, DENND2C, DEPTOR, DES, DHRS7C, DUSP13B,
DUSP26, DUSP29, EIF5AL1, ENO3, EPM2A, FBP2, FBXO32, FBXO40, FHL1, FHL3, FITM1, FSD2, FXYD1, FYCO1, GAMT, GAPDHP72, GCG, GRIP2, HHATL, HJV, HRC, HSPB6, HYPK, IDI2, JPH1,
JPH2, JSRP1, KBTBD12, KBTBD13, KCNJ11, KCNJ12, KLHL30, KLHL31, KLHL33, KLHL34, KLHL38, KLHL40, KLHL41, LBX1, LDB3, LMCD1, LMOD2, LMOD3, LRRC14B, LRRC2, LRRC20, LRRC30, LRRC39, LRTOMT, LSMEM2,
LYRM7, MACROD1, MAPK12, MARVELD2, MB, MLIP, MRLN, MSS51, MT-CYB, MTLN, MUSTN1, MYADML2, MYBPC1, MYBPC2, MYF6, MYH1, MYH2, MYH7, MYH7B, MYL1, MYL11, MYL2, MYL3, MYLK2, MYO18B,
MYOM1, MYOM2, MYOM3, MYOT, MYOZ1, MYOZ3, MYPN, NAA20, NACA4P, NDUFV3, NEB, NEUROD1, NMRK2, NOS1, NPHP1, NRAP, NT5C1A, NUDT19, OBSCN, OPTN, P2RX5-TAX1BP3, P2RX6, PACSIN3, PARVB, PCSK2,
PDE4DIP, PDLIM3, PEBP4, PEMT, PERM1, PET100, PFKFB1, PFKM, PGAM2, PGM1, PHKA1, PLA2G4C, PLCD4, PLIN5, PLPP7, PNPO, PPP1R1A, PPP1R27, PPP1R3A, PPP1R3C, PPP2R3A, PRICKLE4, PRKAG3, PROB1, PRXL2C,
PTCD1, PTEN, PTGDR2, PTGES3L, PTGR2, PTP4A3, PYGM, RAD23A, RAD9A, RASA4, RASA4B, RBM24, RILPL1, RIN2, RMND5B, RPL12P38, RPL3L, RPL7P3, RRAGD, RTN2, RYR1, S100A1, SAR1B, SCG5, SCN1B,
SCN4A, SEC22B, SEMA6C, SGCA, SGCG, SH3BGR, SHISA4, SLC25A12, SLC25A34, SLC25A4, SLC30A8, SLC36A2, SLC39A4, SLN, SMCO1, SMPX, SMTNL1, SMTNL2, SMYD1, SNTA1, SNX22, SPCS1, SPEG, SRL, SRPK3,
SSR4, STAC3, STBD1, STRN3, STYXL2, SUMF2, SVIL, SYNM, SYNPO, SYNPO2, SYNPO2L, SYPL2, TACC2, TBX15, TCAP, TCEA3, TCF23, THAP5, TM4SF4, TMED4, TMEM38A, TMEM52, TMOD4, TNNC1, TNNC2,
TNNI1, TNNI2, TNNT1, TNNT3, TPM2, TRDN, TRIM54, TRIM63, TRIM7, TRIM72, TSPYL1, TTN, TTR, TXLNB, UBE2D4, UCP3, UNC45B, UQCC2, UQCR11, USP13, USP2, VGLL2, XIRP2, YIPF7, ZDHHC2
